Set: T Helper2 (Th2) cell:Undefined
Species: Homo sapiens
Database: Enrichr library CellMarker Augmented 2021
Set type: marker genes of a cell type
Resource: http://biocc.hrbmu.edu.cn/CellMarker/

Genes (28):
BATF CCR3 CCR4 CCR7 CCR8 CD4 CSF2 CXCR4 GATA3 HAVCR1 ICOS IL10 IL13 IL17RB IL1R1 IL2 IL33 IL33R IL4 IL5 IL6 IL9 IRF4 MAF PTGDR2
STAT5A STAT6 TNFRSF1A
